# transcriptional

Organism: Homo sapiens
Source: Harmonizome dataset GeneRIF Biological Term Annotations
Set type: biological term
Association: gene-biological term associations from literature-supported statements describing functions of genes
Measurement: association by literature curation

Genes (2327):
A2M, A4GALT, ABCA1, ABCB1, ABCB11, ABCB4, ABCB6, ABCC2, ABCC6, ABCD2, ABCG2, ABL1, ABO, ACACB, ACAN, ACE, ACHE, ACKR3, ACP3, ACTA1, ACTA2, ACTB, ACTL6A, ACTN4, ACTR1A,
ACVRL1, ADA, ADAM10, ADAM12, ADAM17, ADAMTS13, ADAMTS5, ADCYAP1, ADD1, ADH7, ADIPOQ, ADIPOR1, ADK, ADORA2B, ADRA2A, ADRB2, AEBP1, AFF1, AGO1, AGO2, AGT, AGTR1, AGTR2, AHI1, AHR,
AHRR, AICDA, AIP, AIRE, AJAP1, AKAP13, AKT1, AKT2, AKT3, ALAS2, ALDH1A2, ALDH1A3, ALDOA, ALG11, ALK, ALOX12, ALOX15, ALOX5, AMER1, AMOT, AMOTL2, ANG, ANGPT1, ANGPT2, ANGPTL2,
ANK3, ANKRD1, ANKRD11, ANKRD28, ANP32A, APAF1, APBA1, APBA2, APBA3, APBB1, APC, APEX1, API5, APLN, APLP1, APOA1, APOA4, APOA5, APOB, APOC2, APOC3, APOD, APOE, APOH, APP,
AQP1, AQP3, AQP4, AQP9, AR, AREG, ARHGAP12, ARHGEF12, ARHGEF7, ARID1A, ARID3A, ARID4A, ARL6IP5, ARL8B, ARNT, ARNT2, ARRB1, ARSB, ARTN, ARX, ASAH1, ASCL1, ASF1A, ASH1L, ASNS,
ATF1, ATF2, ATF3, ATF4, ATF5, ATF6, ATF7IP, ATG7, ATM, ATMIN, ATOH1, ATP1A2, ATP1A4, ATP2A2, ATP7B, ATRX, ATXN1, ATXN1L, ATXN3, ATXN7, ATXN7L3, AURKA, AURKB, AXIN2, AXL,
B3GAT1, BACE1, BACE2, BACH1, BAG1, BAK1, BAMBI, BANP, BARD1, BASP1, BATF3, BAX, BAZ1A, BBC3, BCAR1, BCAR4, BCAS2, BCL10, BCL11A, BCL11B, BCL2, BCL2A1, BCL2L1, BCL2L11, BCL3,
BCL6, BCL9, BCOR, BCR, BDKRB1, BDKRB2, BDNF, BECN1, BEST1, BEX2, BGN, BHLHE23, BHLHE40, BHLHE41, BIK, BIN1, BIRC2, BIRC3, BIRC5, BIRC7, BMAL1, BMI1, BMP2, BMP4, BMP6,
BMP7, BMPR1A, BMPR2, BNIP3, BRCA1, BRCA2, BRD2, BRD4, BRD7, BRMS1, BTF3, BTRC, BUB1, BUB1B, BUB3, C19orf33, C5AR1, C7, CA9, CABIN1, CACYBP, CAD, CALCRL, CALM1, CAMK4,
CAPN3, CARD11, CARF, CARM1, CARTPT, CASP14, CASP2, CASP3, CASP4, CASP6, CASP8, CASP8AP2, CASP9, CASR, CASZ1, CATSPER1, CAV1, CBFA2T2, CBFA2T3, CBFB, CBLB, CBR1, CBX3, CBX4, CBX5,
CBX8, CBY1, CC2D1A, CCAR1, CCAR2, CCDC137, CCDC6, CCL1, CCL13, CCL2, CCL23, CCL3, CCL4, CCL5, CCN1, CCN2, CCN3, CCN5, CCNA1, CCNA2, CCNB1, CCND1, CCND3, CCNDBP1, CCNE1,
CCNG1, CCNT1, CCNT2, CCR1, CCR6, CD14, CD200, CD24, CD247, CD28, CD34, CD36, CD38, CD40, CD40LG, CD44, CD79B, CD80, CD82, CD8A, CD8B, CDC20, CDC25A, CDC25B, CDC25C,
CDC42BPA, CDC6, CDCA3, CDCA4, CDH1, CDH13, CDH17, CDH3, CDH5, CDK1, CDK11B, CDK16, CDK19, CDK2, CDK3, CDK4, CDK5, CDK8, CDK9, CDKN1A, CDKN1B, CDKN1C, CDKN2A, CDKN2B, CDKN2D,
CDX1, CDX2, CEBPA, CEBPB, CEBPD, CEBPE, CEL, CELA2A, CENPF, CERKL, CERS2, CERT1, CES1, CFL1, CFLAR, CFTR, CGA, CGB3, CHD4, CHD6, CHEK1, CHEK2, CHL1, CHMP4A, CHRM1,
CHRM3, CHRNA3, CHRNA9, CHUK, CIAPIN1, CIDEB, CIITA, CITED1, CITED2, CITED4, CKAP2, CLDN1, CLDN18, CLDN7, CLIP1, CLOCK, CLU, CNMD, CNOT2, CNOT9, COL1A1, COL1A2, COL27A1, COL2A1, COL3A1,
COP1, COPS2, CORO1A, CPB2, CPSF3, CPT1A, CPT1B, CR1, CREB1, CREB3, CREB3L1, CREB3L4, CREBBP, CREBZF, CREM, CRH, CRIPTO, CRKL, CRP, CRTC1, CRTC2, CRTC3, CRX, CRYAB, CRYBB1,
CSF1, CSF1R, CSF2, CSF3, CSK, CSNK2A1, CSNK2B, CTBP1, CTBP2, CTCF, CTCFL, CTLA4, CTNNA1, CTNNAL1, CTNNB1, CTNNBIP1, CTNND1, CTNND2, CTR9, CTSL, CUL3, CUL4A, CUX1, CXADR, CXCL1,
CXCL10, CXCL12, CXCL2, CXCL8, CXCR4, CYFIP1, CYFIP2, CYP11A1, CYP11B1, CYP11B2, CYP17A1, CYP19A1, CYP1A1, CYP1B1, CYP26A1, CYP2A6, CYP2B6, CYP2C19, CYP2C8, CYP2C9, CYP2E1, CYP3A4, CYP4F3, CYP7A1, CYSLTR1,
CYSLTR2, CYTH2, DACH1, DAPK3, DAXX, DBH, DBI, DBN1, DCAF7, DCPS, DCT, DDB1, DDB2, DDI2, DDIT3, DDIT4, DDX1, DDX17, DDX21, DDX5, DEAF1, DEFA1, DEFB1, DEK, DEPDC1,
DEPTOR, DFFA, DGCR8, DHFR, DHRS2, DHRS3, DHRS9, DHX9, DIAPH1, DIO1, DIO2, DIRAS3, DKC1, DKK1, DLC1, DLG1, DLX2, DLX3, DLX4, DLX5, DMAP1, DMD, DNAJA3, DNAJB6, DNAJC2,
DNASE1, DNM1L, DNMT1, DNMT3A, DNMT3B, DNMT3L, DOK1, DOT1L, DPF2, DPF3, DPYSL2, DRD4, DSP, DUSP1, DUSP4, DUSP6, DUX4L1, DYNLL1, DYRK1A, DYRK1B, E2F1, E2F3, E2F4, E2F6, E2F8,
E4F1, EBF1, EBF3, ECD, ECE1, EDN1, EEF1A1, EEF1D, EFNA2, EGF, EGFR, EGLN1, EGLN3, EGR1, EGR2, EHF, EHMT2, EIF2AK3, EIF2AK4, EIF4E, EIF4EBP1, EIF4H, ELAC2, ELF1, ELF3,
ELF4, ELF5, ELK1, ELL, ELMO3, ELN, EMD, EMSY, EN2, ENG, ENHO, ENO1, ENPP2, ENY2, EOMES, EP300, EPAS1, EPB41, EPCAM, EPHA2, EPHB2, EPHB3, EPHX1, EPHX2, EPO,
ERAP1, ERAP2, ERBB2, ERBB3, ERBB4, ERCC1, ERCC2, ERCC3, ERCC6, EREG, ERF, ERG, ERN1, ERRFI1, ERVW-1, ESCO2, ESR1, ESR2, ESRRA, ESRRG, ETS1, ETS2, ETV1, ETV4, ETV6,
EWSR1, EXT1, EYA1, EYA2, EYA4, EZH2, EZR, F2, F2R, F2RL1, F2RL2, F2RL3, F3, F7, FABP2, FABP4, FAM170A, FANCA, FANCD2, FAS, FASLG, FASN, FBN1, FBXO11, FBXO32,
FBXO45, FBXW7, FCER1A, FCGR1A, FCGR2B, FECH, FERMT2, FERMT3, FEV, FFAR1, FGA, FGB, FGF10, FGF19, FGF2, FGF20, FGF21, FGF8, FGFR1, FGFR3, FGFR4, FGG, FGL1, FH, FHIT,
FHL1, FHL2, FHL3, FILIP1, FIZ1, FKBP4, FKBP5, FLCN, FLI1, FLII, FLNA, FLNC, FLOT2, FLT1, FLT3, FLVCR1, FMR1, FN1, FOLH1, FOLR2, FOS, FOSB, FOSL1, FOXA1, FOXA2,
FOXC1, FOXC2, FOXD3, FOXD4, FOXE1, FOXF1, FOXG1, FOXJ1, FOXK2, FOXL2, FOXM1, FOXO1, FOXO3, FOXO4, FOXP1, FOXP2, FOXP3, FOXQ1, FPR1, FPR2, FPR3, FRMD3, FSHR, FSTL3, FTL,
FTMT, FTO, FUCA1, FURIN, FUS, FUT7, FXN, G0S2, G6PC1, GAA, GAB1, GAB2, GABPA, GADD45A, GAGE12I, GAK, GAPDH, GAS5, GAS6, GAST, GATA1, GATA2, GATA3, GATA4, GATA5,
GATA6, GATAD2B, GC, GCK, GCLC, GCM1, GCOM1, GDF15, GDF3, GDNF, GFI1, GFI1B, GGCT, GH1, GH2, GHRL, GHSR, GJA1, GJD2, GKN1, GKN2, GLI1, GLI2, GLI3, GLIPR1,
GLIS1, GLIS2, GLS2, GMNN, GNA13, GNAI2, GNAL, GNAO1, GNAQ, GNB1, GNB2, GNE, GNMT, GNRH1, GNRH2, GNRHR, GOLPH3, GPAM, GPC3, GPD1, GPN1, GPNMB, GPRC5A, GPS2, GPX3,
GRB14, GREB1, GRHL2, GRID1, GRIN2B, GRIN3B, GRK5, GRN, GSK3A, GSK3B, GSTA1, GSTP1, GTF2A1, GTF2B, GTF2E1, GTF2F1, GTF2H2, GTF2H5, GTF2I, GTF3C1, GUCY2C, GZMB, H2AZ1, H3-4, H3C15,
HAMP, HAS2, HBB, HBD, HBEGF, HBG1, HBP1, HCFC1, HCST, HDAC1, HDAC10, HDAC2, HDAC3, HDAC4, HDAC5, HDAC7, HDAC9, HDC, HDGF, HELLS, HES1, HES6, HEXIM1, HEY1, HEY2,
HFE, HGF, HHEX, HHIP, HIC1, HIF1A, HIF1AN, HILPDA, HINFP, HIPK1, HIPK2, HK2, HLA-A, HLA-DQB1, HLA-G, HLCS, HMGA1, HMGA2, HMGB1, HMGB2, HMGCR, HMGCS1, HMGN2, HMMR, HMOX1,
HNF1A, HNF1B, HNF4A, HNRNPA1, HNRNPK, HNRNPM, HNRNPU, HOPX, HOTAIR, HOXA10, HOXA13, HOXA5, HOXA9, HOXA@, HOXB1, HOXB7, HOXB9, HOXC9, HOXD4, HPGD, HPSE, HRAS, HRC, HRH4, HSD11B1,
HSD11B2, HSD17B12, HSD17B7, HSD17B8, HSF1, HSF2, HSF4, HSP90AA1, HSP90AA2P, HSPA1A, HSPA1B, HSPA4, HSPA5, HSPA8, HSPB1, HSPG2, HTR1A, HTR1B, HTR3B, HTT, HYPK, ICAM1, ICOS, ID1, ID2,
ID3, ID4, IDE, IDO1, IDO2, IER2, IER5, IFI16, IFITM1, IFITM3, IFN1@, IFNAR2, IFNB1, IFNG, IFNGR1, IFNGR2, IFNL1, IFNL2, IFNL3, IFRD1, IGF1, IGF1R, IGF2, IGF2BP1, IGFBP3,
IKBKB, IKBKE, IKBKG, IKZF1, IL10, IL10RA, IL12A, IL12B, IL13, IL17A, IL18R1, IL1A, IL1B, IL1R1, IL1RN, IL2, IL20, IL21, IL21R, IL24, IL27RA, IL32, IL33, IL34, IL37,
IL4, IL5, IL6, IL6ST, IL7R, ILF2, ILF3, ING1, INHBA, INHBC, INHBE, INS, INSM1, INSR, INTS6P1, IPMK, IQGAP1, IRAK1, IRAK2, IRAK4, IRF1, IRF2, IRF2BP1, IRF2BP2, IRF2BPL,
IRF3, IRF4, IRF5, IRF6, IRF7, IRF8, IRS1, IRS2, IRS4, IRX5, ISL1, ITCH, ITGA10, ITGA2, ITGA3, ITGA4, ITGA6, ITGAE, ITGAM, ITGAV, ITGB1, ITGB2, ITGB3, ITGB5, ITGB8,
ITK, ITSN1, IVL, JADE1, JAK1, JAK2, JARID2, JDP2, JMJD1C, JUN, JUNB, JUND, JUP, KALRN, KARS1, KAT2A, KAT2B, KAT5, KAT7, KBTBD7, KCNA1, KCNA2, KCNQ1, KCNQ1OT1, KCTD1,
KCTD10, KDM1A, KDM3A, KDM4A, KDM4B, KDM4C, KDM5A, KDM5B, KDM5C, KDM6A, KDM6B, KDR, KIF22, KIF23, KIR2DL2, KIR3DL1, KIRREL2, KISS1, KIT, KLF1, KLF10, KLF11, KLF13, KLF14, KLF15,
KLF17, KLF2, KLF4, KLF5, KLF6, KLF7, KLF9, KLHL24, KLHL31, KLK11, KLRK1, KMT2A, KMT2E, KMT5B, KNG1, KRAS, KRT18, KRT35, KRT8, KRT81, KRT85, KSR1, L1CAM, LAMA3, LAMTOR5,
LAPTM4B, LARP7, LAT, LAX1, LBH, LBP, LCK, LCMT2, LDHA, LDHAL6A, LEF1, LEP, LGALS1, LGALS3, LGR5, LHCGR, LHX3, LHX4, LHX6, LIF, LIMD1, LIN9, LMNA, LMO2, LMO3,
LMO4, LMX1B, LNX1, LOX, LOXL2, LPIN1, LPIN2, LPL, LPP, LRAT, LRIF1, LRP1, LRP1B, LRP6, LRRK2, LTA, LTB, LTBP3, LTBR, LTC4S, LTF, LYL1, LYVE1, LYZ, MACROH2A1,
MAD2L1, MAF, MAF1, MAFA, MAFB, MAFF, MAFG, MAGEA1, MAGEA11, MAGEA3, MAGEA4, MAGED1, MAGOH, MAK, MALAT1, MAML1, MAML2, MAOA, MAOB, MAP1A, MAP2K1, MAP2K6, MAP3K1, MAP3K10, MAP3K8,
MAP3K9, MAP4, MAPK1, MAPK11, MAPK14, MAPK3, MAPK7, MAPK8, MAPK9, MAPKAPK2, MAST2, MAT2A, MAX, MAZ, MBD1, MBD2, MBD4, MC1R, MC2R, MC4R, MCL1, MCM5, MCM7, MCOLN1, MCOLN2,
MCRS1, MCTS1, MDC1, MDFI, MDM2, MDM4, ME2, MECOM, MECP2, MED1, MED12, MED15, MED18, MED25, MED29, MEF2A, MEF2B, MEF2C, MEGF10, MEIS1, MEIS2, MEIS3, MEN1, MERTK, MET,
METTL23, MGMT, MIA, MIER1, MIF, MIR106B, MIR107, MIR10A, MIR10B, MIR125A, MIR125B1, MIR126, MIR128-2, MIR130A, MIR132, MIR133B, MIR138-1, MIR141, MIR143, MIR146A, MIR146B, MIR154, MIR155, MIR15A, MIR16-1,
MIR17, MIR17HG, MIR181A2, MIR181B1, MIR181B2, MIR182, MIR183, MIR190A, MIR200B, MIR200C, MIR202, MIR20B, MIR21, MIR221, MIR222, MIR223, MIR23A, MIR24-2, MIR27A, MIR302A, MIR30A, MIR335, MIR338, MIR34A, MIR373,
MIR375, MIR424, MIR497, MIR503, MIR613, MIR9-2, MIR93, MIR96, MIRLET7A1, MIRLET7A2, MIRLET7B, MIRLET7C, MISO1, MITF, MIXL1, MKI67, MLH1, MLLT1, MLLT3, MLX, MLXIP, MLXIPL, MMP1, MMP10, MMP13,
MMP14, MMP16, MMP2, MMP3, MMP7, MMP9, MNT, MOGS, MORC2, MORF4L1, MORF4L2, MPG, MPL, MRFAP1, MRTFA, MS4A2, MSH2, MSH6, MSI1, MSMB, MST1R, MSTN, MSX2, MT-ND6, MTA1,
MTA2, MTDH, MTF1, MTOR, MTRR, MTTP, MTUS1, MUC1, MUC16, MUC2, MUC4, MUC5AC, MVP, MXD4, MXI1, MYB, MYBL2, MYC, MYCN, MYCT1, MYD88, MYH11, MYH7, MYH9, MYOCD,
MYOD1, MYOG, MZF1, NAA50, NAB2, NACC2, NAIP, NAMPT, NANOG, NAT1, NBN, NCAM1, NCF1C, NCF2, NCOA1, NCOA2, NCOA3, NCOA6, NCOR1, NCOR2, NDRG1, NDRG2, NDUFAF2, NEAT1, NEDD4,
NEDD8, NEK8, NELFCD, NELFE, NELL1, NES, NET1, NEUROD1, NEWENTRY, NF1, NFAM1, NFAT5, NFATC1, NFATC2, NFATC4, NFE2, NFE2L2, NFIA, NFIB, NFIC, NFIL3, NFKB1, NFKB2, NFKBIA, NFKBIZ,
NFRKB, NFX1, NFYA, NFYB, NGFR, NHLH2, NKAP, NKIRAS2, NKRF, NKX2-1, NKX2-2, NKX2-5, NKX3-1, NLK, NLRC5, NLRP3, NME2, NMI, NOBOX, NOC2L, NOD2, NODAL, NONO, NOS2, NOS3,
NOSTRIN, NOTCH1, NOTCH2, NOTCH3, NOTCH4, NOVA1, NOX4, NPAS2, NPAS3, NPAS4, NPAT, NPC1L1, NPM1, NPPB, NPR1, NPR3, NPY, NQO1, NR0B1, NR0B2, NR1D1, NR1D2, NR1H2, NR1H3, NR1H4,
NR1I2, NR1I3, NR2C1, NR2C2, NR2E3, NR2F1, NR2F2, NR3C1, NR3C2, NR4A1, NR4A2, NR4A3, NR5A1, NR5A2, NRAS, NRDC, NRF1, NRG1, NRIP1, NRL, NRN1, NRN1L, NRP2, NSD1, NSD2,
NSD3, NTF3, NTRK2, NUAK1, NUCB2, NUCLEOLIN, NUMA1, NUP214, NUP98, NUPR1, OCA2, OCLN, OGT, OLFM4, OLIG2, OLR1, ONECUT1, OPRM1, OR51E2, ORMDL3, P2RX4, P2RY6, PA2G4, PADI2, PADI4,
PAEP, PAF1, PAK1, PAK3, PALS1, PANK1, PAPSS2, PARK7, PARP1, PARP2, PARP3, PAX2, PAX3, PAX4, PAX5, PAX6, PAX8, PAX9, PAXIP1, PBRM1, PBX1, PCA3, PCAT1, PCBD1, PCK2,
PCMT1, PCNA, PCSK9, PCYT2, PDCD4, PDCD5, PDE6A, PDGFA, PDGFB, PDGFC, PDGFRA, PDHA1, PDIA3, PDPK1, PDPN, PDX1, PDYN, PEBP1, PECAM1, PER1, PEX14, PF4, PFKFB2, PFKFB3, PFKP,
PFN1, PGK1, PGR, PHB1, PHB2, PHEX, PHF10, PHF6, PHF8, PHOX2B, PIAS1, PIAS3, PIAS4, PIDD1, PIK3CA, PIK3CG, PIK3R1, PIM1, PIM2, PIM3, PIN1, PINX1, PIP, PIR, PITX1,
PITX2, PKD1, PKD2, PKLR, PKM, PKP3, PLA2G4A, PLA2G7, PLA2R1, PLAG1, PLAGL2, PLAU, PLAUR, PLCG1, PLD1, PLD2, PLIN1, PLK1, PLK4, PLSCR1, PMAIP1, PML, PMP22, PODXL, POLB,
POLDIP2, POLK, POLR2A, POLR2B, POLR2G, POLRMT, POMC, POMGNT1, POMP, POSTN, POU1F1, POU2AF1, POU2F1, POU2F2, POU3F2, POU3F4, POU4F3, POU5F1, POU5F1B, PPARA, PPARD, PPARG, PPARGC1A, PPIE, PPM1D,
PPP1CA, PPP1R13B, PPP1R13L, PPP2CA, PPP2R1A, PPP2R2A, PRB2, PRDM1, PRDM16, PRDX4, PREB, PRIMA1, PRKAA2, PRKAB1, PRKACA, PRKAR2B, PRKCA, PRKCB, PRKCD, PRKCE, PRKCI, PRKCQ, PRKCZ, PRKD1, PRKDC,
PRKG1, PRKX, PRL, PRLHR, PRLR, PRMT1, PRMT5, PRMT6, PROC, PROM1, PROX1, PRSS50, PRSS8, PSAP, PSCA, PSEN1, PSEN2, PSG5, PSIP1, PSMB1, PSMC3, PSMC3IP, PSMD4, PTCH1, PTEN,
PTGDS, PTGER2, PTGES, PTGES3, PTGIR, PTGS2, PTH, PTHLH, PTK2, PTK2B, PTK6, PTK7, PTP4A3, PTPA, PTPN11, PTPN13, PTPN23, PTPN6, PTTG1, PURA, PURB, PXN, PYCARD, PYGO2, PZP2P,
RAB27A, RAB35, RAC1, RAD18, RAD51, RAF1, RAI1, RAP1A, RAP2A, RARA, RARB, RASL10A, RASL11A, RASSF1, RAVER2, RB1, RB1CC1, RBAK, RBBP6, RBCK1, RBFOX1, RBL1, RBL2, RBM38, RBM39,
RBM6, RBM8A, RBP1, RBP2, RBPJ, RBPJL, RCAN1, RCHY1, RCOR1, RDH10, RECK, RECQL5, REL, RELA, RELB, RELN, REM2, REN, REST, RET, RETN, RFX1, RFX3, RFXAP, RGCC,
RGS6, RHOA, RHOB, RHOC, RHOD, RIGI, RMST, RN7SK, RNASE2, RNASE3, RNF111, RNF114, RNF115, RNF187, RNF2, RNF20, RNF6, RNF8, RNPS1, ROCK1, RORA, RORC, RPL11, RPRD1B, RPS14,
RPS19, RPS6KA3, RPS6KA5, RPS6KA6, RPS6KB1, RRAS, RREB1, RRM2, RRP1B, RSPO1, RUNX1, RUNX1T1, RUNX2, RUNX3, RUVBL1, RUVBL2, RWDD3, RXRA, S100A1, S100A11, S100A2, S100A4, S100A6, S100A9, S100B,
S100P, SAA1, SAA2, SAFB, SALL1, SALL2, SALL4, SAMD4B, SAMD7, SAP130, SAP30BP, SAP30L, SART3, SATB1, SCAI, SCARB1, SCD, SCGB1A1, SCN10A, SCN5A, SCRIB, SCX, SCYL1, SDC1, SDC2,
SDC4, SELE, SELPLG, SEMA3B, SEMA3F, SEMA5A, SENP1, SENP2, SENP3, SENP6, SERPINB2, SERPINE1, SERPINF1, SERPING1, SERTAD1, SET, SETD1A, SETD2, SETD7, SETMAR, SETX, SF3A3, SFMBT1, SFN, SFPQ,
SFR1, SFRP1, SFRP2, SFRP4, SFRP5, SFTPA1, SFTPB, SFTPC, SGK1, SGK3, SGMS1, SH2D2A, SHBG, SHH, SHOX, SIAH2, SIK1, SIMC1, SIN3A, SIN3B, SIRPA, SIRT1, SIRT3, SIRT4, SIRT7,
SIX1, SKI, SKIL, SKP2, SLC10A2, SLC13A3, SLC13A4, SLC18A2, SLC19A1, SLC19A2, SLC19A3, SLC1A2, SLC1A3, SLC22A1, SLC22A4, SLC22A5, SLC23A1, SLC23A2, SLC24A3, SLC25A1, SLC25A20, SLC26A4, SLC29A1, SLC29A2, SLC2A1,
SLC2A2, SLC2A3, SLC2A4, SLC2A9, SLC30A9, SLC34A2, SLC39A1, SLC39A8, SLC46A1, SLC47A1, SLC52A1, SLC52A3, SLC5A1, SLC5A5, SLC6A2, SLC6A3, SLC6A4, SLC6A6, SLC7A11, SLC8A1, SLC8A2, SLC9A2, SLC9A3, SMAD1, SMAD2,
SMAD3, SMAD4, SMAD6, SMARCA2, SMARCA4, SMARCB1, SMARCD3, SMARCE1, SMN1, SMO, SMURF2, SMYD1, SMYD3, SNAI1, SNAI2, SNAPC1, SNCA, SNCB, SND1, SNIP1, SNRPE, SNX6, SOCS1, SOCS3, SOD1,
SOD2, SON, SORT1, SOX10, SOX11, SOX2, SOX3, SOX4, SOX6, SOX7, SOX9, SP1, SP100, SP110, SP2, SP3, SP4, SP7, SPA17, SPAG11B, SPAST, SPATA12, SPDEF, SPI1, SPINT1,
SPN, SPOP, SPP1, SPRR2A, SQSTM1, SRA1, SRC, SREBF1, SREBF2, SRF, SRFBP1, SRPK1, SRSF1, SRSF3, SRY, SS18, SSBP3, SSTR1, SSTR2, SSTR3, ST3GAL2, ST3GAL4, ST3GAL6, ST6GAL1, ST6GALNAC4,
ST8SIA1, STAG1, STAG2, STAR, STAT1, STAT2, STAT3, STAT4, STAT5A, STAT5B, STAT6, STK11, STMN1, STUB1, SUB1, SUMO1, SUMO2, SUPT16H, SUPT6H, SUPT7L, SUV39H1, SUZ12, SVIL, SYK, SYN1,
SYTL1, TACC1, TACSTD2, TADA2A, TADA3, TAF15, TAF4, TAF9, TAF9B, TAL1, TARDBP, TBK1, TBL1X, TBL1XR1, TBP, TBPL1, TBX1, TBX18, TBX20, TBX21, TBX22, TBX3, TBX5, TBXA2R, TBXAS1,
TBXT, TCEAL1, TCEAL7, TCERG1, TCF12, TCF20, TCF21, TCF25, TCF3, TCF4, TCF7L2, TCL1A, TDG, TDP2, TEAD1, TEAD4, TEC, TELO2, TERC, TERF2, TERT, TET1, TF, TFAM, TFAP2A,
TFAP2C, TFAP2E, TFB2M, TFCP2, TFCP2L1, TFE3, TFEB, TFEC, TFF1, TFR2, TFRC, TGFB1, TGFB1I1, TGFB2, TGFB3, TGFBI, TGFBR1, TGFBR2, TGM2, TGM4, TGS1, TH, THAP1, THAP11, THAP5,
THAP7, THBD, THBS1, THOC1, THRA, THRB, THRSP, TICAM1, TIMP1, TIMP2, TIMP3, TLE1, TLE6, TLR2, TLR3, TLR4, TLR6, TLR8, TLR9, TLX1, TLX3, TMEM8B, TMPO, TMSB4X, TNF,
TNFAIP1, TNFAIP3, TNFRSF10B, TNFRSF11B, TNFRSF12A, TNFRSF13C, TNFSF10, TNFSF11, TNFSF13B, TNFSF14, TNFSF15, TNIP2, TNK2, TNS4, TOLLIP, TOP2A, TOP2B, TOPBP1, TOR1A, TOX2, TOX4, TP53, TP53BP2, TP53INP2, TP53RK,
TP63, TP73, TPH2, TPT1, TPX2, TRA, TRAF1, TRAF6, TRAF7, TRAP1, TRAPPC2, TRB, TREM1, TRG, TRIB3, TRIM22, TRIM27, TRIM28, TRIM32, TRIM33, TRIM45, TRIM5, TRIM63, TRIM66, TRIP11,
TRIP6, TRPC1, TRPM1, TRPM6, TRPS1, TRPV1, TRPV6, TRRAP, TSC1, TSC22D1, TSLP, TSPO, TSPY1, TTBK2, TTF1, TULP3, TWIST1, TWIST2, TXN, TXN2, TXNIP, TXNL1, TYMP, TYMS, TYR,
UBAC2, UBD, UBE2B, UBE2D2, UBE2D3, UBE2E1, UBE2I, UBE3A, UBP1, UCHL1, UGDH, UGT1A, UGT1A1, UGT1A3, UGT1A7, UGT1A9, UHMK1, UHRF1, UHRF2, ULK1, UMOD, UNC5A, UNC5D, UNG, UPK1A,
URGCP, USF1, USF2, USP15, USP18, USP2, USP22, USP26, USP7, USP8, UTF1, UTP4, UTRN, UXT, VAV1, VAV2, VAV3, VCP, VDR, VEGFA, VEGFB, VEGFC, VENTX, VGLL4, VHL,
VIP, VIPR1, VLDLR, VPS39, VRK1, VRK2, VWF, WAS, WDR26, WDR77, WNT1, WNT11, WNT3A, WNT5A, WNT9A, WT1, WWOX, WWP1, WWTR1, XAF1, XBP1, XPA, XPO1, XRCC5, XRCC6,
XRCC6P2, XRN2, XYLT1, YAP1, YBX1, YBX2, YBX3, YWHAE, YWHAQ, YWHAZ, YY1, YY1AP1, YY2, ZAP70, ZBTB10, ZBTB16, ZBTB20, ZBTB33, ZBTB34, ZBTB7A, ZBTB7B, ZBTB7C, ZC3H12A, ZCCHC12, ZEB1,
ZEB2, ZFHX3, ZFPM1, ZFPM2, ZHX1, ZHX2, ZHX3, ZIC2, ZKSCAN3, ZMIZ1, ZNF12, ZNF133, ZNF143, ZNF148, ZNF175, ZNF185, ZNF197, ZNF217, ZNF219, ZNF224, ZNF230, ZNF24, ZNF256, ZNF260, ZNF267,
ZNF268, ZNF346, ZNF350, ZNF383, ZNF394, ZNF395, ZNF415, ZNF420, ZNF425, ZNF438, ZNF446, ZNF451, ZNF492, ZNF496, ZNF540, ZNF552, ZNF569, ZNF57, ZNF606, ZNF649, ZNF703, ZNF76, ZNF764, ZNF804A, ZPBP2,
ZSCAN16, ZXDC
